# ZNF671 (zinc finger protein 671)

Organism: Homo sapiens
Source: TFLink, small- and large-scale evidence

Targets (1):
CDKN2A
